# Bulimia

Organism: Homo sapiens
Source: DisGeNET, all sources
Class: Mental or Behavioral Dysfunction

Score 0.1 to 0.3 (6):
- PRR5-ARHGAP8 (PRR5-ARHGAP8 readthrough)
- SLC6A4 (solute carrier family 6 member 4)
- CUBN (cubilin)
- ARHGAP8 (Rho GTPase activating protein 8)
- SLC25A26 (solute carrier family 25 member 26)
- MMADHC-DT (MMADHC divergent transcript)

Score below 0.1, mostly text-mined (69):
MC4R, DRD2, BDNF, LEP, BED, DRD4, MCL1, SLC6A3, GHRL, DST, COMT, CRH, GLP1R, HTR2A, LEPR, OCA2, SLC2A1, PEA15, C1QL1, FTO, TAAR1, ACACA, ADRA1A, ADRA2B, ALDH1A1,
APOB, OPN1SW, BRS3, CALCR, CALR, CRHR1, DPP4, EDNRA, EFNA5, EGF, FAAH, GHSR, GPR42, HTR1A, HTR2C, IFNA1, IFNA13, IFNG, IGF2, MT-CO2, NUCB2, OPRM1, PAX3, PAX7, POMC,
RPS19, SLC6A8, SSTR4, THAS, TPH1, LPAR2, CLOCK, BMS1, CXCR6, CIT, CYFIP2, ACKR3, PRX, GGCT, C9orf72, ANKK1, LINC00880, LINC02210-CRHR1, LOC110806262

UMLS: C0006370
